DNA repair complex
Homo sapiens, Enrichr library Jensen COMPARTMENTS

Set type: proteins located in a subcellular compartment
Resource: http://compartments.jensenlab.org/

Genes (35):
- ATM (ATM serine/threonine kinase)
- ATP23 (ATP23 metallopeptidase and ATP synthase assembly factor homolog)
- CETN2 (centrin 2)
- CHRAC1 (chromatin accessibility complex subunit 1)
- DCLRE1C (DNA cross-link repair 1C)
- ERCC1 (ERCC excision repair 1, endonuclease non-catalytic subunit)
- ERCC4 (ERCC excision repair 4, endonuclease catalytic subunit)
- ERCC8 (ERCC excision repair 8, CSA ubiquitin ligase complex subunit)
- KDM1A (lysine demethylase 1A)
- LIG4 (DNA ligase 4)
- MLH1 (mutL homolog 1)
- MLH3 (mutL homolog 3)
- MSH2 (mutS homolog 2)
- MSH3 (mutS homolog 3)
- MSH6 (mutS homolog 6)
- NHEJ1 (non-homologous end joining factor 1)
- PAXX (PAXX non-homologous end joining factor)
- PHF21A (PHD finger protein 21A)
- PMS1 (PMS1 homolog 1, mismatch repair system component)
- PMS2 (PMS1 homolog 2, mismatch repair system component)
- POLD1 (DNA polymerase delta 1, catalytic subunit)
- POLE (DNA polymerase epsilon, catalytic subunit)
- POLE2 (DNA polymerase epsilon 2, accessory subunit)
- POLE3 (DNA polymerase epsilon 3, accessory subunit)
- POLE4 (DNA polymerase epsilon 4, accessory subunit)
- PRKDC (protein kinase, DNA-activated, catalytic subunit)
- RAD23B (RAD23 nucleotide excision repair protein B)
- RCOR1 (REST corepressor 1)
- SWSAP1 (SWIM-type zinc finger 7 associated protein 1)
- XPA (XPA, DNA damage recognition and repair factor)
- XPC (XPC complex subunit, DNA damage recognition and repair factor)
- XRCC4 (X-ray repair cross complementing 4)
- XRCC5 (X-ray repair cross complementing 5)
- XRCC6 (X-ray repair cross complementing 6)
- ZSWIM7 (zinc finger SWIM-type containing 7)
